Organism: Macaca mulatta
Source: Gene Ontology annotations
Aspect: biological process
Evidence codes: IBA biological aspect of ancestor; IEA electronic annotation

Genes annotated directly (3):
- LOC106992334 (uncharacterized LOC106992334): involved in, IBA
- LOC703872 (uncharacterized LOC703872): involved in, IBA
- LOC106992352 (uncharacterized LOC106992352): involved in, IBA

Genes annotated directly: involved in, IEA (4):
- DLX3 (distal-less homeobox 3)
- KRT16 (keratin 16)
- KRT25 (keratin 25)
- LOC705939 (keratin, type I cuticular Ha3-II)

Further genes annotated to more specific terms (19):
- A0A5F8AGU9
- ALX4 (ALX homeobox 4)
- APCDD1 (APC down-regulated 1)
- BCL2 (BCL2 apoptosis regulator)
- CDH3 (cadherin 3)
- DSC1 (desmocollin 1)
- FZD3 (frizzled class receptor 3)
- HDAC1 (histone deacetylase 1)
- INHBA (inhibin subunit beta A)
- KRT27 (keratin 27)
- KRT28 (keratin 28)
- KRT71 (keratin 71)
- LOC694289
- LOC717517 (group 10 secretory phospholipase A2)
- RHBDF2 (rhomboid 5 homolog 2)
- SOX18 (SRY-box transcription factor 18)
- SOX9 (SRY-box transcription factor 9)
- TGFB2 (transforming growth factor beta 2)
- WNT10A (Wnt family member 10A)

GO term: hair cycle
The cyclical phases of growth (anagen), regression (catagen), quiescence (telogen), and shedding (exogen) in the life of a hair; one of the collection or mass of filaments growing from the skin of an animal, and forming a covering for a part of the head or for any part or the whole of the body.
Identifier: GO:0042633
Parent terms: is a molting cycle
Child terms with annotated genes: hair cycle process (21)
